Organism: Saccharomyces cerevisiae S288C
Source: Gene Ontology annotations
Aspect: molecular function
Evidence codes: IBA biological aspect of ancestor; IDA direct assay; IEA electronic annotation; IMP mutant phenotype; RCA reviewed computational analysis

Genes annotated directly (2):
- GPT2: enables, IDA PMID:11544256; IMP PMID:11544256; IEA; IBA; 3 more
- SCT1: enables, IDA PMID:11544256; IMP PMID:11544256; IEA; IBA; 3 more

GO term: glycerol-3-phosphate O-acyltransferase activity
Catalysis of the reaction: an acyl-CoA + sn-glycerol 3-phosphate = a 1-acyl-sn-glycero-3-phosphate + CoA.
Identifier: GO:0004366
Parent terms: is a acyltransferase activity, transferring groups other than amino-acyl groups
